Organism: Mus musculus
Source: miEAA, miRPathDB GO Biological process mature

microRNAs (1):
mmu-miR-16-5p

microRNA set: regulation of non-motile cilium assembly
